Disease: congenital contractural arachnodactyly
Species: Danio rerio
Database: Alliance of Genome Resources disease annotations
Description: A distal arthrogryposis characterized by contractures, arachnodactyly, scoliosis, and crumpled ears that has material basis in heterozygous mutation in the FBN2 gene on chromosome 5q23.3.
Identifier: DOID:0111595
Synonyms: Beals-Hecht syndrome; Beals syndrome; CCA; contractural arachnodactyly, Beals type; DA9; distal arthrogryposis type 9
Parent terms: is a distal arthrogryposis; is a autosomal dominant disease; is a physical disorder; is a Arachnodactyly; is a Contracture
Evidence codes: IEA electronic annotation

Associated genes (2):
- fbn2 (fibrillin 2): implicated via orthology, IEA based on FBN2 (Hsa)
- fbn3 (fibrillin 3): implicated via orthology, IEA based on FBN2 (Hsa)
